SAMHD1
Homo sapiens, miEAA, NPInter mature

microRNAs (32):
hsa-miR-450b-3p, hsa-miR-877-3p, hsa-miR-616-3p, hsa-miR-511-5p, hsa-miR-323b-3p, hsa-miR-30b-3p, hsa-miR-3154, hsa-miR-542-3p, hsa-miR-507, hsa-miR-320c, hsa-miR-219a-1-3p, hsa-miR-330-3p, hsa-miR-486-3p, hsa-miR-617, hsa-miR-4307, hsa-miR-668-3p, hsa-miR-30d-3p, hsa-miR-9-3p, hsa-miR-433-3p, hsa-miR-219a-2-3p, hsa-miR-571, hsa-miR-30c-1-3p, hsa-miR-320d, hsa-miR-320b, hsa-miR-557,
hsa-miR-33a-3p, hsa-miR-320a-3p, hsa-miR-30e-3p, hsa-miR-30a-3p, hsa-miR-298, hsa-miR-382-3p, hsa-miR-371a-3p
